Compounds and their targets, Probes & Drugs
Organism: Homo sapiens
Each line gives the genes, then the name.

CDK2 (inhibitor) -> PD007829
CDK2 (inhibitor) -> PD008069
CDK2 (inhibitor); CDK5 (inhibitor) -> HYMENIALDISINE
CDK2 (inhibitor; biochemical pActivity 5.38) -> PD004714
CDK2 (inhibitor; biochemical pActivity 5.8); CCNE1 (biochemical pActivity 5.19; cellular pActivity 5.19); CDK4 (biochemical pActivity 4.8) -> PD008562
CDK2 (inhibitor; biochemical pActivity 6.18) -> PD004715
CDK2 (inhibitor; biochemical pActivity 7.64) -> AZD8421
CDK2 (inhibitor; biochemical pActivity 7.82) -> ECI830
CDK2 (inhibitor; biochemical pActivity 8.39); PRKCZ (inhibitor; biochemical pActivity 8.65) -> compound 3 [PMID: 19097791]
CDK2 (inhibitor; biochemical pActivity 8.59; cellular pActivity 6.18); CDK1 (inhibitor; biochemical pActivity 6.52); CCNE1 (biochemical pActivity 9.6) -> compound 5g [PMID: 36385925]
CDK2 (inhibitor; covalent) -> PD135542
CDK2 (inhibitor; covalent) -> PD135543
CDK2 (inhibitor; covalent) -> PD193387
CDK2 (inhibitor; covalent) -> PD194903
CDK2 (inhibitor; covalent) -> PD195517
CDK2 (inhibitor; covalent) -> PD195520
CDK2 (inhibitor; covalent; biochemical pActivity 5.88) -> NU6300
CDK2AP1 (biochemical pActivity 4.97); CHEK1 (biochemical pActivity 7.96) -> PD081384
CDK2AP1 (biochemical pActivity 4.99); CHEK1 (biochemical pActivity 8.15) -> PD083879
CDK2AP1 (biochemical pActivity 5.06); CHEK1 (biochemical pActivity 7.85) -> PD084819
CDK2AP1 (biochemical pActivity 5.08); CHEK1 (biochemical pActivity 7.39) -> PD081835
CDK2AP1 (biochemical pActivity 5.29); CHEK1 (biochemical pActivity 8.15; cellular pActivity 7.71) -> PD084738
CDK2AP1 (biochemical pActivity 5.43); CHEK1 (biochemical pActivity 8.05) -> PD081354
CDK2AP1 (biochemical pActivity 5.44); CHEK1 (biochemical pActivity 8.22) -> PD084115
CDK2AP1 (biochemical pActivity 5.48); CHEK1 (biochemical pActivity 8.22) -> PD081801
CDK2AP1 (biochemical pActivity 5.66); CHEK1 (biochemical pActivity 8.22) -> PD083702
CDK2AP1 (biochemical pActivity 5.75); CHEK1 (biochemical pActivity 8.4) -> PD083297
CDK4 (biochemical pActivity 5.16) -> PD081079
CDK4 (biochemical pActivity 5.17) -> PD084722
CDK4 (biochemical pActivity 5.17) -> PD085156
CDK4 (biochemical pActivity 5.2) -> PD084038
CDK4 (biochemical pActivity 5.22) -> PD084966
CDK4 (biochemical pActivity 5.25) -> PD081239
CDK4 (biochemical pActivity 5.3); CDK2 (biochemical pActivity 6.49) -> PD006565
CDK4 (biochemical pActivity 5.52) -> PD082592
CDK4 (biochemical pActivity 6.31); CDK2 (biochemical pActivity 7.85) -> PD081460
CDK4 (biochemical pActivity 6.7); CDK2 (biochemical pActivity 9.0) -> PD005030
CDK4 (biochemical pActivity 7.1); CDK2 (biochemical pActivity 6.92); GSK3B (biochemical pActivity 5.8) -> PD006045
CDK4 (biochemical pActivity 7.45); CDK1 (biochemical pActivity 4.69) -> PD134503
CDK4 (biochemical pActivity 7.58) -> PD129628
